Organism: Gallus gallus
Source: Gene Ontology annotations
Aspect: molecular function
Further genes annotated only to more specific terms: 4320
Evidence codes: IDA direct assay; IMP mutant phenotype; IPI physical interaction; ISS sequence or structural similarity; TAS traceable author statement

Genes annotated directly (133):
- CDH2 (cadherin 2): enables, IPI with PTPN1 PMID:12377785; IPI with UniProtKB:O42486 PMID:12377785; IPI with PTPN1 PMID:15226396; IPI with UniProtKB:O42486 PMID:15226396; 6 more
- SNAP25 (synaptosome associated protein 25): enables, IPI with KCNMA1 (occurs in membrane) PMID:22174833
- GRB2 (growth factor receptor bound protein 2): enables, IPI with UniProtKB:Q7L591 PMID:17290227
- DEGS1 (delta 4-desaturase, sphingolipid 1): enables, IPI with RLBP1 PMID:23143414
- CENPS (centromere protein S): enables, IPI with CENPT PMID:22304917; IPI with UniProtKB:P0DJH7 PMID:22304917
- ITGB1 (integrin subunit beta 1): enables, IPI with ACTN1 PMID:2116421; IPI with UniProtKB:A0A1D5NY17 PMID:34427057; IPI with UniProtKB:Q01635 PMID:34427057; IPI with UniProtKB:P21333 PMID:9722563
- PTPN1 (protein tyrosine phosphatase non-receptor type 1): enables, IPI with CDH2 PMID:12377785; IPI with CDH2 PMID:15226396; IPI with CDH2 PMID:8707857; IPI with CDH2 PMID:9786960
- CHRNB2 (cholinergic receptor nicotinic beta 2 subunit): enables, IPI with CHRNA4 PMID:10908297; IPI with CHRNA5 PMID:10908297; IPI with CHRNA4 PMID:2040627; IPI with CHRNA5 PMID:7876208; 2 more
- PDK1 (pyruvate dehydrogenase kinase 1): enables, IPI with KCNMA1 PMID:22174833
- TTR (transthyretin): enables, IPI with RBP4 PMID:573630; IPI with retinol PMID:7548118; IPI with RBP4 PMID:7548118; IPI with retinol PMID:805200; 5 more
- LYZ (lysozyme): enables, IPI with UniProtKB:P0C0V0 PMID:18697939; IPI with UniProtKB:P0C0V0 PMID:21458668
- TPM1 (tropomyosin 1): enables, IPI with UniProtKB:Q28640 PMID:15269838; IPI with UniProtKB:Q99LM3 PMID:20627103; IPI with TPM2, UniProtKB:Q99LM3 PMID:22424482
- SOD1 (superoxide dismutase 1, soluble): enables, IPI with KCNMA1 (occurs in cytoplasm) PMID:22174833
- CNTN2 (contactin 2): enables, IDA PMID:7490283
- CENPA (centromere protein A): enables, IPI with HDAC4 PMID:19070575
- LRP8 (LDL receptor related protein 8): enables, IPI with CLU PMID:9933595
- BSG (basigin): enables, IPI with UniProtKB:P11166 PMID:25957687; IPI with UniProtKB:Q96CM4 PMID:25957687
- CST3 (cystatin C): enables, IPI with UniProtKB:Q9N6S8 PMID:16864794
- FANCI (Fanconi anemia complementation group I): enables, IPI with UniProtKB:Q68Y81 PMID:18931676
- ACTN1 (actinin, alpha 1): enables, IPI with CSRP1 PMID:10506181; IPI with PDLIM3 (occurs in fibroblast) PMID:10506181; IPI with PDLIM4 PMID:14729062; IPI with ZYX PMID:1541635; 4 more
- PRDX1 (peroxiredoxin 1): enables, IPI with UniProtKB:Q3KTM2 PMID:19766572
- YAP1 (Yes associated protein 1): enables, IPI with UniProtKB:Q13625-2 PMID:11278422
- CRTAP (cartilage associated protein): enables, IPI with P3H1 PMID:17055431; IPI with UniProtKB:P24367, P3H1 PMID:19419969
- CHRNA3 (cholinergic receptor nicotinic alpha 3 subunit): enables, IPI with UniProtKB:P26153 PMID:10908297; IPI with UniProtKB:P26153 PMID:7876208
- TGFBR2 (transforming growth factor beta receptor 2): enables, IPI with ATVR1 PMID:10885742
- GJA8 (gap junction protein alpha 8): enables, IPI with MIP (occurs in gap junction) PMID:15802270
- VCL (vinculin): enables, IPI with UniProtKB:Q80XB4 PMID:10320340; IPI with UniProtKB:P18010 PMID:10545097; IPI with UniProtKB:P26039 PMID:15272303; IPI with UniProtKB:P26039 PMID:15642262; 9 more
- PHB (prohibitin): enables, IPI with KCNMA1 (occurs in membrane) PMID:22174833
- P3H1 (prolyl 3-hydroxylase 1): enables, IPI with UniProtKB:Q90830 PMID:17055431; IPI with UniProtKB:P24367, UniProtKB:Q90830 PMID:19419969
- EPHB2 (EPH receptor B2): enables, IPI with UniProtKB:P00520 PMID:11494128
- NBN (nibrin): enables, ISS
- HBEGF (heparin binding EGF like growth factor): enables, IPI with CNIH2 PMID:17229890
- ASF1A (anti-silencing function 1A histone chaperone): enables, IPI with HIRA PMID:16537536; IPI with CHAF1B PMID:16537536
- ASIC1 (acid sensing ion channel subunit 1): enables, IPI with UniProtKB:P60514 PMID:22842900
- HSP90AA1 (heat shock protein 90 alpha family class A member 1): enables, IMP PMID:8832390
- AFAP1 (actin filament associated protein 1): enables, IPI with SRC PMID:15485829; IPI with SRC PMID:21236256; IPI with SRC PMID:9655255
- THRA (thyroid hormone receptor alpha): enables, IPI with UniProtKB:Q15545 PMID:10409738; IPI with UniProtKB:Q15544 PMID:10744685; IPI with UniProtKB:P23246-1 PMID:11259580; IPI with UniProtKB:P19793 PMID:22474364; 1 more
- TNS1 (tensin 1): enables, IPI with UniProtKB:Q96QB1-1 PMID:17517630; IPI with UniProtKB:P56945 PMID:19732724
- RBP4 (retinol binding protein 4): enables, IPI with TTR PMID:573630; IPI with retinol PMID:7548118; IPI with TTR PMID:7548118; IPI with retinol PMID:805200; 5 more
- BMP7 (bone morphogenetic protein 7): enables, IPI with UniProtKB:Q65Z91-2 PMID:16943268
- TBX5 (T-box 5): enables, IPI with PDLIM7 (occurs in cytoplasm; occurs in actin filament) PMID:15302601
- OVOA (ovomucin subunit alpha): enables, IPI with UniProtKB:F1NBL0 PMID:5119791
- MYO6 (myosin VI): enables, IPI with UniProtKB:P98078 PMID:11967127; IPI with UniProtKB:Q96CV9 PMID:15837803
- BCL10 (BCL10 immune signaling adaptor): enables, IPI with UniProtKB:Q5F3W0 PMID:16301747; IPI with UniProtKB:Q5F3W0 PMID:18086859
- BMP4 (bone morphogenetic protein 4): enables, IPI with UniProtKB:Q65Z91-1 PMID:16943268; IPI with UniProtKB:Q65Z91-2 PMID:16943268
- PIK3AP1 (phosphoinositide-3-kinase adaptor protein 1): enables, IPI with SH2D6 PMID:18245482
- LAMB1 (laminin subunit beta 1): enables, IPI with UniProtKB:P07228 PMID:34427057
- EN2 (engrailed homeobox 2): enables, IPI with UniProtKB:P32182 PMID:12642491
- PDZD11 (PDZ domain containing 11): enables, ISS
- HSPD1 (heat shock protein family D (Hsp60) member 1): enables, IPI with KCNMA1 (occurs in membrane) PMID:22174833
- ANXA5 (annexin A5): enables, IPI with KCNMA1 (occurs in membrane) PMID:22174833
- GDPD5 (glycerophosphodiester phosphodiesterase domain containing 5): enables, IPI with PRDX1 PMID:19766572
- PPIB (peptidylprolyl isomerase B (cyclophilin B)): enables, IPI with P3H1, UniProtKB:Q90830 PMID:19419969
- ACTN2 (actinin alpha 2): enables, IPI with ZYX PMID:1541635
- TP53 (tumor protein p53): enables, IPI with UniProtKB:Q77Q71 PMID:21110861; IPI with UniProtKB:Q77Q71 (occurs in host cell nucleus) PMID:21110861
- ATP1B1 (ATPase Na+/K+ transporting subunit beta 1): enables, IPI with UniProtKB:Q08460 PMID:19729011; IPI with KCNMA1 PMID:19729011
- SYK (spleen associated tyrosine kinase): enables, IPI with UniProtKB:Q8WV28 PMID:9697839
- HSPA2 (heat shock protein family A (Hsp70) member 2): enables, IPI with UniProtKB:Q9DGW5 PMID:19494050; IPI with UniProtKB:Q9DGW5 (occurs in nucleus; occurs in host cell nucleus) PMID:19494050; IPI with KCNMA1 (occurs in membrane) PMID:22174833
- RAP1A (RAP1A, member of RAS oncogene family): enables, IPI with KCNMA1 PMID:22174833
- CENPH (centromere protein H): enables, IPI with NDC80 PMID:15713649
- NUF2 (NUF2, NDC80 kinetochore complex component): enables, IPI with NDC80 PMID:12829748
- PTK2 (protein tyrosine kinase 2): enables, IPI with SRC PMID:10512882; IPI with UniProtKB:P61157 PMID:17721515; IPI with PXN PMID:18171471; IPI with UniProtKB:P08581 PMID:20802513; 2 more
- CHAF1B (chromatin assembly factor 1 subunit B): enables, IPI with ASF1A PMID:16537536
- MYH11 (myosin, heavy chain 11, smooth muscle): enables, IPI with UniProtKB:P02607 PMID:9741621
- TENM1 (teneurin transmembrane protein 1): enables, IPI with UniProtKB:Q62417 PMID:15777793; IPI with UniProtKB:Q9Z2E2 PMID:15777793
- CNTN1 (contactin 1): enables, IPI with UniProtKB:A0A8V0YWD3 PMID:10562275
- CAPZA1 (capping actin protein of muscle Z-line alpha subunit 1): enables, IPI with CAPZB PMID:20357771; IPI with CAPZB PMID:20625546
- NCAM1 (neural cell adhesion molecule 1): enables, IPI with UniProtKB:A9ZLX4 PMID:17825087
- SH2D6 (SH2 domain containing 6): enables, IPI with REL PMID:18245482; IPI with REL, PIK3AP1 PMID:18245482; IPI with PIK3AP1 PMID:18245482
- PCASP1 (paracaspase 1): enables, IPI with UniProtKB:Q5F3W0 PMID:18086859
- CTTN (cortactin): enables, IPI with UniProtKB:P39054 PMID:11018064; IPI with KCNMA1 PMID:22174833
- INCENP (inner centromere protein): enables, IPI with UniProtKB:O15392-1 PMID:11516652
- MYL6 (myosin, light chain 6, alkali, smooth muscle and non-muscle): enables, IPI with MYH11 PMID:9741621
- CNN1 (calponin 1): enables, IPI with UniProtKB:P68135 PMID:16901482
- CNIH2 (cornichon family AMPA receptor auxiliary protein 2): enables, IPI with HBEGF PMID:17229890
- RLBP1 (retinaldehyde binding protein 1): enables, IPI with DEGS1 PMID:23143414
- CRK (CRK proto-oncogene, adaptor protein): enables, TAS PMID:9694904
- PDLIM4 (PDZ and LIM domain 4): enables, IPI with ACTN1 PMID:14729062
- AGRN (agrin): enables, IPI with UniProtKB:P05067-PRO_0000000093 PMID:10673326; IPI with UniProtKB:P02469 PMID:9151673
- CENPX (centromere protein X): enables, IPI with CENPS PMID:22304917
- CALM2 (calmodulin 2): enables, IPI with CALD1 PMID:14635127
- TLN1 (talin 1): enables, IPI with UniProtKB:P05106 PMID:12535520; IPI with UniProtKB:Q05397 PMID:9786953; IPI with UniProtKB:Q9Z209 PMID:9786953
- LIN7C (lin-7 homolog C, crumbs cell polarity complex component): enables, IPI with KCNMA1 (occurs in membrane) PMID:22174833
- SRC (SRC proto-oncogene, non-receptor tyrosine kinase): enables, IPI with UniProtKB:Q00944 PMID:10512882; IPI with UniProtKB:P18433 PMID:10698938; IPI with UniProtKB:P03372 PMID:11032808; IPI with UniProtKB:P63244 PMID:11279199; 14 more
- CAPZB (capping actin protein of muscle Z-line beta subunit): enables, IPI with CAPZA1 PMID:20357771; IPI with CAPZA1 PMID:20625546
- OVOB (ovomucin subunit beta): enables, IPI with OVOA PMID:5119791
- HDAC4 (histone deacetylase 4): enables, IPI with CENPA PMID:19070575
- HSPA5 (heat shock 70kDa protein 5 (glucose-regulated protein, 78kDa)): enables, IPI with KCNMA1 (occurs in membrane) PMID:22174833
- MYO5A (myosin VA): enables, IPI with UniProtKB:P14649 PMID:15510214
- SKI (SKI proto-oncogene): enables, IPI with UniProtKB:Q13573 PMID:9569025
- PRKDC (protein kinase, DNA-activated, catalytic polypeptide): enables, TAS PMID:17822556
- ACTR6 (ARP6 actin-related protein 6 homolog): enables, IPI with CBX1 PMID:16487625
- FANCD2 (Fanconi anemia complementation group D2): enables, IPI with FANCI PMID:18931676
- CHRNB4 (cholinergic receptor nicotinic beta 4 subunit): enables, IPI with CHRNA3 PMID:10908297; IPI with CHRNA3 PMID:7876208; IPI with CHRNA5 PMID:7876208
- PTPRA (protein tyrosine phosphatase, receptor type A): enables, IPI with CNTN1 PMID:10562275
- ATVR1 (serine/threonine-protein kinase receptor): enables, IPI with TGFBR2 PMID:10885742; IPI with SMAD2 PMID:12665510
- OCLN (occludin): enables, IPI with UniProtKB:Q9PTD7 PMID:10491082; IPI with UniProtKB:O62683 PMID:9531559
- NDC80 (NDC80, kinetochore complex component): enables, IPI with NUF2 PMID:12829748; IPI with CENPH PMID:15713649
- MIP (major intrinsic protein of lens fiber): enables, IPI with GJA8 (occurs in gap junction) PMID:15802270
- YWHAG (tyrosine 3-monooxygenase/tryptophan 5-monooxygenase activation protein gamma): enables, IPI with KCNMA1 (occurs in membrane) PMID:22174833
- JUN (Jun proto-oncogene, AP-1 transcription factor subunit): enables, IPI with UniProtKB:Q9DGW5 PMID:14610205; IPI with UniProtKB:Q9DGW5 (occurs in host cell nucleus) PMID:14610205; IPI with UniProtKB:Q77Q71 PMID:16203997; IPI with UniProtKB:Q6USD0, UniProtKB:Q80IW5, UniProtKB:Q9DGW5 PMID:17622612; 2 more
- CENPT (centromere protein T): enables, IPI with CENPW PMID:19070575; IPI with CENPS PMID:22304917; IPI with CENPW PMID:22304917
- HIRA (histone cell cycle regulator): enables, IPI with ASF1A PMID:16537536
- CENPW (centromere protein W): enables, IPI with CENPT PMID:19070575; IPI with CENPT PMID:22304917
- THRB (thyroid hormone receptor beta): enables, IPI with UniProtKB:Q8IXJ9 PMID:16606617
- HSF3 (heat shock factor protein 3): enables, IPI with UniProtKB:P06876 PMID:9211854
- STMN1 (stathmin 1): enables, IPI with KCNMA1 (occurs in cytoplasm) PMID:22174833
- TF (transferrin (ovotransferrin)): enables, IPI with UniProtKB:P81461 PMID:7881176
- DES (desmin): enables, IPI with UniProtKB:Q96RG2 PMID:21418524
- KCNMA1 (potassium calcium-activated channel subfamily M alpha 1): enables, IPI with ATP1B1 PMID:19729011; IPI with PDK1 PMID:22174833; IPI with UniProtKB:F1NPL8 PMID:22174833; IPI with RAP1A PMID:22174833; 14 more
- CTCF (CCCTC-binding factor): enables, IPI with UniProtKB:P67809 PMID:15229244
- NTN1 (netrin 1): enables, IPI with UniProtKB:Q9ERC8 PMID:18585357
- GH (growth hormone): enables, IPI with UniProtKB:Q69283 PMID:11470922
- GNRH1 (gonadotropin releasing hormone 1): enables, IPI with GNRHR2 PMID:11112780
- TSKU (tsukushi, small leucine rich proteoglycan): enables, IPI with GDF3 PMID:16943268
- CEBPB (CCAAT/enhancer binding protein beta): enables, IPI with UniProtKB:Q86X55 PMID:20111005
- HPCAL1 (hippocalcin like 1): enables, IPI with KCNMA1 (occurs in membrane) PMID:22174833
- CHRNA5 (cholinergic receptor nicotinic alpha 5 subunit): enables, IPI with CHRNB2 PMID:10908297; IPI with CHRNB2 PMID:7876208; IPI with UniProtKB:P26153 PMID:7876208; IPI with CHRNB2 PMID:9495803
- HSPA8 (heat shock protein family A (Hsp70) member 8): enables, IMP PMID:21707973
- SPINK5 (serine peptidase inhibitor, Kazal type 5): enables, IPI with UniProtKB:P00766 PMID:6904299
- MYB (MYB proto-oncogene, transcription factor): enables, IPI with UniProtKB:Q08752 PMID:9659917
- TMEM182 (transmembrane protein 182): enables, IPI with UniProtKB:P07228 PMID:34427057
- REL (REL proto-oncogene, NF-kB subunit): enables, IPI with SH2D6 PMID:18245482
- BVES (blood vessel epicardial substance): enables, IPI with BVES PMID:12815060
- PXN (paxillin): enables, IPI with UniProtKB:Q13418 PMID:15817463; IPI with UniProtKB:Q9NVD7 PMID:15817463; IPI with UniProtKB:Q9Y2X7 PMID:16717130; IPI with UniProtKB:Q00944 PMID:18171471; 9 more
- CDH1 (cadherin 1): enables, IPI with CTNNA2 PMID:1638632
- PDLIM7 (PDZ and LIM domain 7): enables, IPI with TBX4 (occurs in cytoplasm; occurs in actin filament) PMID:15302601; IPI with TBX5 (occurs in cytoplasm; occurs in actin filament) PMID:15302601
- SOX9 (SRY-box 9): enables, IPI with UBE2I PMID:23382206; IPI with UniProtKB:Q91051 PMID:23382206
- CHRNA4 (cholinergic receptor nicotinic alpha 4 subunit): enables, IPI with CHRNB2 PMID:10908297; IPI with CHRNB2 PMID:2040627; IPI with CHRNB2 PMID:9495803
- ACTA1 (actin alpha 1, skeletal muscle): enables, IPI with UniProtKB:P41832 PMID:25482541
- ZYX (zyxin): enables, IPI with ACTN1 PMID:1541635; IPI with ACTN2 PMID:1541635; IPI with CSRP1 PMID:8294495
- CTNNA2 (catenin alpha 2): enables, IPI with CDH1 PMID:1638632; IPI with CDH2 PMID:1638632
- TPM2 (tropomyosin 2): enables, IPI with TPM1, UniProtKB:Q99LM3 PMID:22424482

GO term: protein binding
Binding to a protein.
Identifier: GO:0005515
Synonyms: protein amino acid binding
Parent terms: is a binding
Child terms with annotated genes: SNARE binding (60); opsonin binding (11); complement binding (10); G-protein alpha-subunit binding (15); fibronectin binding (12); p53 binding (51); opsin binding (3); dystroglycan binding (7); signaling receptor binding (755); calmodulin binding (76); lamin binding (6); profilin binding (8); beta-catenin binding (72); cytoskeletal protein binding (694); transcription factor binding (362); Wnt-protein binding (29); growth factor binding (85); enzyme binding (1245); protein domain specific binding (333); cytokine binding (87); clathrin binding (33); cyclin binding (21); hemoglobin binding (2); GTP-dependent protein binding (16); kininogen binding (1); heat shock protein binding (83); translation initiation factor binding (19); G-protein beta-subunit binding (11); G-protein gamma-subunit binding (1); ubiquitin-like protein binding (74); copper-dependent protein binding (1); GTPase activating protein binding (6); apolipoprotein binding (9); very-low-density lipoprotein particle binding (3); inhibin binding (1); nodal binding (2); co-receptor binding (7); histone binding (109); identical protein binding (1210); X11-like protein binding (1); ATP-dependent protein binding (2); laminin binding (18); proteoglycan binding (16); angiostatin binding (2); phosphatidylinositol 3-kinase binding (17); insulin binding (5); insulin receptor substrate binding (6); transmembrane transporter binding (75); S100 protein binding (11); alpha-catenin binding (7); gamma-catenin binding (8); dynein light chain binding (9); dynein heavy chain binding (14); dynein intermediate chain binding (29); TRAIL binding (2); SMAD binding (52); virion binding (8); TAP binding (2); protein dimerization activity (694); calcium-dependent protein binding (34)
